# ABarpapaap

Organism: Caenorhabditis elegans
Source: WormBase anatomy annotations

embryonic cell

Genes expressed here (3):
- egl-18 (Putative transcription factor egl-18): WBPaper00004833
- elt-6 (Transcription factor elt-6): WBPaper00004833
- hcp-3 (Histone H3-like centromeric protein hcp-3): uncertain, WBPaper00005281

Genes expressed here: WBPaper00040986 (7):
- cdc-5L (Cell division cycle 5-like protein)
- fkh-4 (Forkhead box protein fkh-4)
- mnm-2 (Zinc finger protein mnm-2)
- myrf-2 (Myelin regulatory factor homolog 2, N-terminal)
- nhr-171 (Nuclear receptor domain-containing protein)
- pgp-3 (Multidrug resistance protein pgp-3)
- saeg-2 (Suppressor of activated egl-4 protein 2)

Identifier: WBbt:0006674
Parent terms: is a embryonic cell
